Kinase: MAPK7 (mitogen-activated protein kinase 7)
Organism: Homo sapiens
Source: KEA3, NetworKIN library
Content: substrates predicted by NetworKIN

Predicted substrates (70):
- AKAP6 (A-kinase anchoring protein 6)
- ATF2 (activating transcription factor 2)
- BCL2L11 (BCL2 like 11)
- CABIN1 (calcineurin binding protein 1)
- CAMK2B (calcium/calmodulin dependent protein kinase II beta)
- CCNB1 (cyclin B1)
- CCND1 (cyclin D1)
- CREB1 (cAMP responsive element binding protein 1)
- DUSP1 (dual specificity phosphatase 1)
- DUSP3 (dual specificity phosphatase 3)
- DUSP6 (dual specificity phosphatase 6)
- DUSP7 (dual specificity phosphatase 7)
- ELK4 (ETS transcription factor ELK4)
- EP300 (EP300 lysine acetyltransferase)
- FOS (Fos proto-oncogene, AP-1 transcription factor subunit)
- FOSL1 (FOS like 1, AP-1 transcription factor subunit)
- GJA1 (gap junction protein alpha 1)
- GJD2 (gap junction protein delta 2)
- HDAC4 (histone deacetylase 4)
- HDAC7 (histone deacetylase 7)
- HIF1A (hypoxia inducible factor 1 subunit alpha)
- IL6ST (interleukin 6 cytokine family signal transducer)
- JUN (Jun proto-oncogene, AP-1 transcription factor subunit)
- L1CAM (L1 cell adhesion molecule)
- MAP2K5 (mitogen-activated protein kinase kinase 5)
- MAP3K2 (mitogen-activated protein kinase kinase kinase 2)
- MAPK1 (mitogen-activated protein kinase 1)
- MAPK14 (mitogen-activated protein kinase 14)
- MAPK3 (mitogen-activated protein kinase 3)
- MAPK7 (mitogen-activated protein kinase 7)
- MAPK8 (mitogen-activated protein kinase 8)
- MEF2C (myocyte enhancer factor 2C)
- MEF2D (myocyte enhancer factor 2D)
- MYC (MYC proto-oncogene, bHLH transcription factor)
- MYEF2 (myelin expression factor 2)
- MYF5 (myogenic factor 5)
- MYF6 (myogenic factor 6)
- MYOD1 (myogenic differentiation 1)
- MYOG (myogenin)
- NBR1 (NBR1 autophagy cargo receptor)
- NCOA2 (nuclear receptor coactivator 2)
- NEUROG1 (neurogenin 1)
- NFATC2 (nuclear factor of activated T cells 2)
- NPTX1 (neuronal pentraxin 1)
- PARD6A (par-6 family cell polarity regulator alpha)
- PDE4A (phosphodiesterase 4A)
- PIAS1 (protein inhibitor of activated STAT 1)
- PML (PML nuclear body scaffold)
- PRKAR2A (protein kinase cAMP-dependent type II regulatory subunit alpha)
- PRKCA (protein kinase C alpha)
- PRKCD (protein kinase C delta)
- PTPRR (protein tyrosine phosphatase receptor type R)
- RAF1 (Raf-1 proto-oncogene, serine/threonine kinase)
- RCAN1 (regulator of calcineurin 1)
- RPS6KA3 (ribosomal protein S6 kinase A3)
- RPS6KA6 (ribosomal protein S6 kinase A6)
- RYR1 (ryanodine receptor 1)
- RYR2 (ryanodine receptor 2)
- SENP3 (SUMO specific peptidase 3)
- SINHCAF (SIN3-HDAC complex associated factor)
- SLC2A4 (solute carrier family 2 member 4)
- STAT3 (signal transducer and activator of transcription 3)
- TERF2IP (TERF2 interacting protein)
- TGM6 (transglutaminase 6)
- VRK3 (VRK serine/threonine kinase 3)
- WNK2 (WNK lysine deficient protein kinase 2)
- YWHAB (tyrosine 3-monooxygenase/tryptophan 5-monooxygenase activation protein beta)
- YWHAQ (tyrosine 3-monooxygenase/tryptophan 5-monooxygenase activation protein theta)
- YWHAZ (tyrosine 3-monooxygenase/tryptophan 5-monooxygenase activation protein zeta)
- ZHX2 (zinc fingers and homeoboxes 2)
